Structure: third segment of antenna
Species: Drosophila melanogaster
Database: Alliance of Genome Resources curated wild-type expression
Description: Largest segment of the antenna. It is bulbous, light grey in color and it bears numerous hairs and sensilla, including trichoid, basiconic, intermediate and coeloconic sensilla. It has an articulated joint with the second segment of the antenna. It contains the sacculus.
Identifier: FBbt:00004515
Synonyms: antennal segment 3; funiculus
Parent terms: is a segment of antenna
Child terms with annotated genes: antennal segment 3 sense organ (77)

Genes expressed here (88):
- 18w (18 wheeler): (adult stage, in situ reporter)
- a10 (antennal protein 10): (adult stage, RNA in situ) PMID:7545907; (adult stage, RNA in situ) PMID:8206941
- a5 (antennal protein 5): (adult stage, RNA in situ) PMID:7545907
- Acsl (Acyl-CoA synthetase long-chain): (adult stage, in situ reporter)
- Antdh (Antennal dehydrogenase): (adult stage, northern) PMID:10187818
- ATP7 (ATP7): (adult stage, in situ reporter) PMID:18321764
- Atpalpha (Na pump alpha subunit): (adult stage, in situ reporter)
- caps (capricious): (adult stage, in situ reporter)
- CheB42b (Chemosensory protein B 42b): (adult stage, RT-PCR) PMID:18952610
- CheB93a (Chemosensory protein B 93a): (adult stage, RT-PCR) PMID:18952610
- crp (cropped): (adult stage, in situ reporter)
- cta (concertina): (adult stage, RT-PCR) PMID:20047983
- Cyp4d21 (Cytochrome P450 4d21): (adult stage, immunohistochemistry) PMID:18716335
- Cyp6w1 (Cytochrome P450 6w1): (adult stage, northern) PMID:10187818
- dan (distal antenna): (pharate adult stage, in situ reporter) PMID:15162514
- danr (distal antenna-related): (pharate adult stage, in situ reporter) PMID:15162514
- Desat1 (Desaturase 1): (adult stage, in situ reporter) PMID:15705556
- Dll (Distal-less): (third instar larval stage, immunohistochemistry) PMID:17084833; (adult stage, in situ reporter) PMID:9303541
- dsx (doublesex): (adult stage, in situ reporter) PMID:24991959; (adult stage, in situ reporter) PMID:20454565
- Dyrk3 (Dual-specificity tyrosine phosphorylation-regulated kinase 3): (pharate adult stage P9, RNA in situ) PMID:24146926
- Galphaf (G protein alpha subunit f): (adult stage, RT-PCR) PMID:20047983
- Galphai (G protein alpha subunit i): (adult stage, immunohistochemistry) PMID:20047983
- Galphao (G protein alpha subunit o): (adult stage, RT-PCR) PMID:20047983
- Galphaq (G protein alpha subunit q): (pharate adult stage P13, in situ reporter) PMID:18448651; (pharate adult stage P8, in situ reporter) PMID:18448651; 37 more
- Galphas (G protein alpha subunit s): (adult stage, immunohistochemistry) PMID:20047983; (adult stage, RT-PCR) PMID:20047983
- Gbeta13F (G protein beta subunit 13F): (adult stage, RT-PCR) PMID:20047983; (adult stage, immunohistochemistry) PMID:20047983
- Gbeta5 (G protein beta subunit 5): (adult stage, RT-PCR) PMID:20047983
- geko (geko): (day 0 of adulthood, in situ reporter) PMID:10992166
- Ggamma1 (G protein gamma subunit 1): (adult stage, RT-PCR) PMID:20047983
- Ggamma30A (G protein gamma subunit 30A): (adult stage, RT-PCR) PMID:20047983
- Gr10a (Gustatory receptor 10a): (adult stage, RNA in situ) PMID:11257221
- Gr21a (Gustatory receptor 21a): (adult stage, RNA in situ) PMID:17167414; (adult stage, RNA in situ) PMID:11257221
- Gr22e (Gustatory receptor 22e): (adult stage, in situ reporter) PMID:11516643
- Gr28b (Gustatory receptor 28b): (adult stage, in situ reporter) PMID:11516643
- Gr63a (Gustatory receptor 63a): (adult stage, RNA in situ) PMID:11257221; (adult stage, RNA in situ) PMID:17167414
- hth (homothorax): (third instar larval stage, immunohistochemistry) PMID:17084833; (adult stage, in situ reporter)
- ich (ichor): (adult stage, in situ reporter)
- klu (klumpfuss): (adult stage, in situ reporter)
- l(3)00506: (adult stage, in situ reporter)
- l(3)03076 (lethal (3) 03076): (adult stage, in situ reporter)
- l(3)10585: (adult stage, in situ reporter)
- l(3)B12-3-31 (lethal (3) B12-3-31): (adult stage, in situ reporter)
- lncRNA:roX1 (long non-coding RNA on the X 1): (adult stage, RNA in situ) PMID:9038337
- lncRNA:roX2 (long non-coding RNA on the X 2): (adult stage, RNA in situ) PMID:9038337
- mir-263b (mir-263b stem loop): (adult stage, RNA in situ) PMID:18184361
- Mvl (Malvolio): (adult stage, in situ reporter) PMID:7621816
- nan (nanchung): (adult stage, RNA in situ) PMID:17994098
- Nup205 (Nucleoporin 205kD): (adult stage, in situ reporter) PMID:16594976
- Obp19a (Odorant-binding protein 19a): (adult stage, in situ reporter) PMID:11729153
- Obp19d (Odorant-binding protein 19d): (adult stage, RNA in situ) PMID:7545907; (adult stage, RNA in situ) PMID:27845621; 1 more
- Obp28a (Odorant-binding protein 28a): (adult stage, RNA in situ) PMID:7545907
- Obp56d (Odorant-binding protein 56d): (adult stage, RNA in situ) PMID:27845621
- Obp69a (Odorant-binding protein 69a): (adult stage, RNA in situ) PMID:7545907
- Obp83a (Odorant-binding protein 83a): (adult stage, RNA in situ) PMID:8206941; (adult stage, RNA in situ) PMID:7545907
- Obp83b (Odorant-binding protein 83b): (adult stage, RNA in situ) PMID:8206941
- Or22a (Odorant receptor 22a): (adult stage, RNA in situ) PMID:10089887; (adult stage, RNA in situ) PMID:10458908
- Or22b (Odorant receptor 22b): (adult stage, RNA in situ) PMID:10089887
- Or23a (Odorant receptor 23a): (adult stage, in situ reporter) PMID:12546818; (adult stage, in situ reporter) PMID:10903570; 2 more
- Or2a (Odorant receptor 2a): (adult stage, RNA in situ) PMID:10089887
- Or43a (Odorant receptor 43a): (adult stage, RNA in situ) PMID:10089887
- Or43b (Odorant receptor 43b): (adult stage, RNA in situ) PMID:10458908
- Or47a (Odorant receptor 47a): (adult stage, immunohistochemistry) PMID:10903570; (adult stage, in situ reporter) PMID:10903570
- Or47b (Odorant receptor 47b): (adult stage, in situ reporter) PMID:20551440
- Or59a (Odorant receptor 59a): (adult stage, RNA in situ) PMID:10458908
- Or65a (Odorant receptor 65a): (adult stage, in situ reporter) PMID:20551440
- Or67d (Odorant receptor 67d): (adult stage, in situ reporter) PMID:20551440
- Or88a (Odorant receptor 88a): (adult stage, in situ reporter) PMID:20551440
- Orco (Odorant receptor co-receptor): (adult stage, in situ reporter) PMID:18448651; (adult stage, RNA in situ) PMID:15592462
- Os-C (Os-C): (adult stage, RNA in situ) PMID:8206941
- OS9 (Olfactory-specific 9): (adult stage, RNA in situ) PMID:8021646; (adult stage, immunohistochemistry) PMID:8021646
- Pino (Pinocchio): (adult stage, RNA in situ) PMID:15719418
- pros (prospero): (pupal stage P6, in situ reporter) PMID:10777805
- qtc (quick-to-court): (adult stage, RNA in situ) PMID:10747058
- repo (reversed polarity): (adult stage, in situ reporter)
- scrib (scribble): (adult stage, RNA in situ) PMID:12930751
- shg (shotgun): (adult stage, in situ reporter)
- slmb (supernumerary limbs): (adult stage, in situ reporter)
- SoxN (SoxNeuro): (third instar larval stage, immunohistochemistry) PMID:11731252
- ss (spineless): (third instar larval stage, in situ reporter) PMID:17084833
- stmA (stambha A): (adult stage, in situ reporter) PMID:19089787
- svp (seven up): (adult stage, in situ reporter)
- trp (transient receptor potential): (pharate adult stage P11(i), immunohistochemistry) PMID:10366618; (pharate adult stage P12(ii), immunohistochemistry) PMID:10366618; 9 more
- TrpA1 (Transient receptor potential cation channel A1): (pharate adult stage P9, in situ reporter) PMID:20797863; (pharate adult stage P8, in situ reporter) PMID:20797863
- Tusp (tusp): (adult stage, in situ reporter) PMID:27888110
- Ubr3 (Ubr3 ubiquitin ligase): (pupal stage, immunohistochemistry) PMID:27331610
- Ugt35A1 (UDP-glycosyltransferase family 35 member A1): (adult stage, northern) PMID:10187818
- Ugt35B1 (UDP-glycosyltransferase family 35 member B1): (adult stage, northern) PMID:10187818
- wtrw (water witch): (adult stage, RNA in situ) PMID:17994098

Further genes annotated to more specific terms (52):
Ir76b, Ir64a, Ir75d, Or85b, Ir75b, eys, Or19b, Itpr, sd, Or92a, brv1, Amt, Ir68a, Or67b, Or33c, Ir75c, Or67a, neur, Alh, Ir93a, Or35a, Ir75a, Or42b, Or85a, Ir31a,
Ir8a, Or49a, Or59b, Or67c, Osi8, Or10a, Cep164, Or56a, Or49b, Obp84a, Or19a, Cep89, Or83c, ATP8B, lush, Ir92a, Obp59a, Ir76a, Or82a, Ir84a, Ir21a, Ir25a, lz, Or69a, Or98a,
Ir40a, twy
